MXD4 (MAX dimerization protein 4)
Homo sapiens, ChEA3 tissue library, osteoblast

Content: genes co-expressed with the factor in samples of this tissue

Co-expressed genes (300):
PAPLN, IL10RB, SESN1, PRRT3, DYRK1B, CST3, PTX3, GPR108, SLC33A2, YPEL3, CDIPT, TMUB2, RASL10B, AKR1C2, TMEM129, ZER1, TSPAN4, HOXA10, RBCK1, FAM20A, FMO4, MME, HOXA11, ANGPT1, GPX3,
PLD3, KIZ, SVEP1, HAND2, FKBP5, TBX19, ROR2, MIB2, TMEM240, SOX13, NR2F1, TSPAN31, AOX1, KLF15, ZFTRAF1, DNAJC4, H3C6, PNRC1, C15orf61, CHST2, HOXA13, TIMP4, GNPTG, FOXO1, MGST1,
ORAI3, PNMA8B, CASP5, AKR1C3, TNFRSF1A, HLA-E, ARSA, SLC35H1, STIM1, TBC1D17, CCDC102A, MMP7, TGFBR2, RIN2, CPM, HS3ST4, MKRN1, CILP, PCED1A, EDA2R, MYPOP, SLPI, FMO2, ARMC12, GLT8D2,
GDE1, PHF21A, NATD1, SRPX, SERPINF1, LRPAP1, ERN1, HR, NNMT, OBSL1, BBC3, PDK2, AFF1, EXD3, TMEM187, SLC66A1LP, ZNF497, AVIL, HIF3A, FBXL8, SLC22A17, TLR4, KLF5, SIX5, CDC42EP5,
MARK4, MKNK2, CNNM3, MIMS2, MAN2B1, CAT, NPDC1, SLC48A1, TMEM204, SPATA18, ANGPTL2, NME3, NADSYN1, CSF1, H1-12P, CMTM8, RP11-12M9.3, SLC26A6, HSBP1L1, PLEKHH3, C4B, CYP4F62P, CALCOCO1, HLX, SDF4,
DSC3, PLXNB2, CLEC3B, COMP, NPHP3-ACAD11, AC066615.1, COL8A1, EVA1C, ZNF444, ZBTB16, LAMA2, TSC22D3, LPIN3, GGCX, ARMH1, TMEM98, MST1P2, GLB1, SPSB3, PEX6, MAOA, TMEM42, BCL6, CTF1, PCDHAC2,
MITF, TLE6, TM9SF1, PODNL1, PER1, UBXN6, IGFBP2, NABP1, CACNB2, GAA, ZSWIM4, CTD-3092A11.1, PPARG, ACSS1, SSPOP, KDM4B, SLC16A12, CCL13, TMED4, NPW, ITPKC, SBNO2, TMEM150A, ABTB1, PSORS1C1,
TOB2, KCNE3, UCN, DUSP23, MIR1915HG, FOXO3, NIT1, NR1H3, HOXD11, CCDC69, DNASE1, FMO1, MAOB, ALDH1A2, PIK3R2, PDZD2, TMEM198, RXFP2, ZNF517, SHC1, LRRC24, OPN3, KLF2P1, CSRNP3, RAB11FIP3,
POM121L3P, SPOCK2, FAR2P1, TRIM38, RNF44, SVIL, CEBPD, CADM3, MTHFSD, CTD-3107M8.2, CASTOR3P, EFEMP1, ANGPTL7, IL20RB, CTB-50E14.5, PLA2G6, TLR9, OCA2, PRICKLE4, EVA1B, SLC44A1, PPP1R1C, MAX, ZNF446, IMPA2,
EVI5L, ZBTB7A, BTBD2, TMEM80, INO80B, HEXD, PC, SLCO6A1, C8orf82, IL17RC, YIPF3, WBP1, SCARA5, HS6ST1P1, CCDC68, GATD1, PISD, PDGFRL, CIDEC, TPT1P5, CFD, PPL, IP6K3, ACKR1, C19orf38,
SIL1, RP11-475C16.1, SLC7A10, SNX18P27, SRPX2, PGS1, PRICKLE2, EXTL2P1, RP11-430A19.2, AC226119.4, AC234582.2, RP11-535I24.2, ELOVL3, TMEM196, CFH, PDGFD, PIK3R1, CYB5D2, ATP8B4, PLEKHO2, CYP4F27P, DLG4, TMEM35B, ACSL1, IDUA,
SCN1A, FABP4, CDH20, TMEM259, FRG1HP, ZNF467, HMGN2P15, TRIL, NCBP2L, IER5, OR10AB1P, ARHGEF25, AK2P2, PCDHA2, OR7E87P, RSRP1, THRAP3P1, CCND3P1, RP11-153M7.1, CILP2, RP11-467L19.8, NEBL, RGCC, ELANE, BCRP1
